# JIMT-1

Organism: Homo sapiens
Source: Harmonizome dataset Klijn et al., Nat. Biotechnol., 2015 Cell Line Gene Expression Profiles
Set type: cell line
Association: gene-cell line associations by differential expression of gene across cell lines
Measurement: gene expression by RNA-seq

High expression (883):
MROH7-TTC4, ATG12, TTC4, NAA50, SLMAP, FAIM, DUSP3, DBR1, RAD18, PSMA1, LOC100507033, FAR1, MPP3, USP1, UEVLD, CDK12, RBMXL1, LSM12, METTL13, AP3S1, GBP3, UTP18, SAAL1, ANKRD13A, PIGC,
PIP4K2C, GTF2H1, OSER1, CENPL, BZW1, LINC00630, USF1, UBA6, PRDX6, SLC71A2, CACYBP, SPTY2D1, COPB1, TM2D2, LDHA, SLC22A1, PKN2, PSMD3, ZDHHC7, KLF10, QTRT2, ASH2L, GTF2B, METTL1, FMR1,
CSE1L, FIRRM, TRAPPC2L, PARS2, TAF1B, ZNF367, CTDSP2, YWHAB, NAA35, MPP2, ATP23, TRMO, UBQLN1, FAM174B, TBK1, SUCO, YWHAQ, CENPP, F11R, PRMT3, TMEM44, SIRPB2, RBSN, TSFM, MED24,
OXTR, FBXL20, TCTN2, CDK4, ZNF695, UFC1, CORO6, ITCH, AOX2P, MPZL1, EXT2, COPRS, ZNF350, ARMC8, NDUFS2, DNM1L, DTX3, NOL8, EEF1AKMT3, NSRP1, BTBD10, POLR1B, ZNF432, SPATA9, NSD3,
MISFA, DLGAP4, SLC9A7, CACNB1, API5, GRAMD2A, ISCA1, DDHD2, DEDD, EME1, PLEKHA2, FBXO3, FKBPL, MED7, RPL19, ACKR2, MYH15, ZSWIM1, TOMM34, TEFM, BLZF1, CENPN, PRRC2C, UNG, MED1,
ORMDL3, RRAS2, MAOA, TP53TG5, ZNF880, CEP70, CCDC71L, PSMD11, KIAA1549L, FHL2, CKS2, SELENOT, STAB1, MCM4, SYS1, PWP1, PARVA, UNC119, THUMPD3, PIK3CB, UBQLN2, DDX1, TMEM40, IPPK, PRIM2,
PSMD2, ATMIN, MAPK8, ACTL6A, CCZ1B, CIBAR1, ZNF782, METTL18, SLC35D4, NRIP1, SPIN1, CCDC138, SOWAHC, TRMT2B, TRMT61B, TATDN2, DPM1, ACP7, THRA, LIPA, RAB34, OS9, RPL39, ALKBH3, ZNF484,
ZNF180, ACOT9, PARP12, PRPS1, LRRC59, GINS4, NCK1, ERLIN2, LSM1, PSMA7, MEAK7, TXNDC9, RRM2, TSG101, LLPH, RAB22A, RANBP2, ZNF841, BIVM, BLCAP, ZNF813, RPRD1B, GRAMD2B, GATB, MRPL27,
CFAP206, CCDC120, NCBP1, MINDY4, PHETA1, ZNF639, KBTBD4, CCT2, ZNF702P, BAG4, HARBI1, NDRG3, MAP6D1, MKRN2, PSMD6, RPL19P12, WWOX, MRPS5, PSMG1, ADAM19, ZNF614, HMOX2, PTPN1, UHMK1, ZNF35,
UXS1, ACTRT3, BRF2, CDC14A, PBDC1, TNFAIP1, MIR1291, NR1D1, RAE1, DSN1, CNOT2, VHL, EBNA1BP2, NOL10, ZNF268, EIF5A2, ZNF2, TPD52L2, TMEM127, NETO2, HPS5, LRRC8E, UTP6, TRAF6, MSH6,
DONSON, ZNF761, PAX6, CDC14B, ATP6V1A, DDX18, ZNF175, LSM3, XPA, CHAF1B, INMT-MINDY4, PRDX1, PATJ, NUP85, USP39, THG1L, TCFL5, CLINT1, PSMC3, ELMO2, CSTF1, IFT46, COTL1, GMPS, BCLAF1,
JPT1, PEX3, NKRF, PGBD3, TRIM44, NOSIP, PRDM4, TTPAL, GSDMA, SLC9A6, MUTYH, G6PC3, NUP37, TIGD2, STX17, TMEM41A, TSPAN31, OMA1, MAPK9, STARD7, ZNF732, UBLCP1, PCED1B, SDF2, PDCL,
PLPBP, STARD3, FKBP1A, GOLGA7, ADNP, TM2D1, MPHOSPH6, TCAP, CD44, PMM2, EIF1AD, TRAIP, PIERCE1, ITGB1BP1, IFT20, MIEN1, STEEP1, PROSER2, NANS, AP1G1, CENPQ, RNF20, ZNF304, PPIF, FMR1-AS1,
UBE2A, NKX3-1, FRS2, SMYD2, ZDHHC13, NUFIP2, KYAT3, UQCC5, MTFR2, RAB12, DPH3P1, NCOA4, IST1, UBE2V2, TRIM26, TSTD2, KIF27, RFC4, KRABD4, FGGY, SOD1, CPNE3, PIGY, PCNA, N4BP1,
TMEM74B, PRPF6, RARS1, USP27X-DT, TEAD1, USP21, ZNF525, PTPMT1, ARPC4, HACL1, MTERF3, TAB3, SOCS5, CHORDC1, ZNF615, NME7, EED, CHCHD4, USP27X, TAF5L, MRPL47, FAM241B, RMI1, DDX27, MRPL58,
TNFAIP3, KAT7, AVIL, FAAP24, ZNF12, POLD3, TMEM25, FAM111A, ZNF773, CCDC93, SENP8, JCAD, TPM3P9, VAPB, DEF8, MAPK14, AMZ1, ATXN1L, APOO, MRPS10, APRT, SDC4, CAMK2N1, NEDD9, RETSAT,
LSM11, IFNGR1, LTBP2, SNORA2C, MAK16, PITPNA, LETM2, TAP2, SDSL, CETN2, ZNF778, CDK5RAP1, EDARADD, IFT57, PKM, VTA1, ZNF510, MAPKAPK3, LIMA1, NAV1, ERAL1, MTCH2, PDHX, ANP32B, TTC3P1,
TGFBRAP1, NIF3L1, GYS1, ERBB2, COMMD9, GPN1, LIN7C, UBA6-DT, MRPL30, HIGD1A, UBE2V1, PDK2, CRISPLD2, TGIF2-RAB5IF, GSK3B, RAD54B, MFN1, HSBP1, LCA5L, SPATA33, ATAD5, STAU1, POU2F1, NME2, TRAFD1,
TYW2, MIR4728, ACOX1, SETD4, RTF2, DTNB, ACOT11, NT5C1B, REXO2, SF3B6, DPYD, RAD51, ZNF664-FAM101A, SPATA2, RIDA, DERL1, DYNLL2, PFDN2, CDS1, WDR44, IFT52, KLHL20, C9orf78, RFTN1, JOSD1,
ANKRD6, PRXL2C, PLBD1, CAMK2G, ABHD5, GRB7, SERHL, ZNF765, ZNF551, STK4-DT, FAM151A, APPL1, ARHGEF25, MOB3B, SLC30A6, MYSM1, BAG2, NORAD, SLC5A6, SENP2, PTCD2, LOC646021, ICOSLG, FGD6, KCMF1,
NSFL1C, ENOX2, ARPC4-TTLL3, ERAP2, CCDC34, HTATIP2, KIAA0513, AP3M2, MBOAT7, HSDL2, INTS8, LEMD3, CREG1, NUDCD1, TBC1D2B, PANX1, STIP1, SPAG5, TMEM18, SERGEF, RRP7A, ALDH9A1, PFN2, BOLA2B, MRPS9,
ZNF433, HPRT1, FEM1C, PPP2R1B, ZNF329, DENR, EIF3M, PELO, CEBPZ, MORN2, ZNF488, YPEL5, CCDC191, ACTR8, PSMD10, OSBPL1A, PLEKHA3, VMA12, TUBA4A, FOXJ2, OTUD1, PPIL3, PRDX4, ZNF408, PSMD12,
TTLL9, EIF2S2, FGD5-AS1, EOGT, SLC39A10, RNF8, ALG2, TRIM38, MASTL, RNF114, DHX29, ZC3HAV1, SLC8B1, B4GALT3, TSEN2, NME1-NME2, NPHP1, DCAF13, ARHGAP10, CAPRIN1, C2orf69, GIT1, PEDS1-UBE2V1, CTNNBL1, LOC100505620,
SPRYD3, RFC5, ERCC6L, VDAC3, SACK1D, AMER1, ADAMTSL4, PLPP5, TYW5, IPO5, ZNF154, CAB39, OGFR, LOC100379224, ATAD2, G3BP1, HTATSF1, SLC30A7, TTI2, PPID, NOD1, HDAC11, VAMP4, ARL14EP, PSAP,
NCAPH, PMS2, NFIA, CYP27B1, CMC2, AOX1, GTF3C3, ERCC6, MORC3, DHRS2, HSPA1A, PCNX1, LRIG3, ADIPOR2, RAB5IF, HSP90AB1, YTHDF1, SLC38A7, ARFGAP2, ZBTB2, SDHAF2, VSIG10, TIPRL, ZNF283, GID8,
GSDMD, OBI1, BHLHE40, RNF149, SPDYA, CLP1, CSF1R, NSMAF, RALB, ZNF160, CDIN1, ZNF701, SAMD9, MAP1LC3B, MAPRE1, TIGD7, SEC24B, DARS2, MITD1, ELF4, MCM3, NDUFAF6, UBE2D1, HPF1, TAF1A,
MIR4700, NMB, TIMM8A, CLVS1, GORAB, ATG7, ZNF649, CPM, EMC8, RUFY2, CHCHD7, XKR9, TMEM186, TMEM131, TWSG1, CCNE2, MTHFSD, CEBPZOS, SLC30A3, FGFR1, ZNF140, SUPT6H, ZNF613, RAD51AP1, RIOK3,
SLC25A46, ZNF354A, RMC1, ADAM17, ARL8B, CARHSP1, MFF, CFAP263, RAF1, PRICKLE2, SLC13A3, TGS1, ALDH1A3, ADAM9, MLF1, SRSF6, SPAG1, FGD1, GINS2, TIMM21, IARS1, JPT2, UAP1, CAPN7, MORC4,
ELP4, STIMATE, DHX57, CCDC73, ERC1, BLTP2, SUCLG1, P2RX5, PPP4R1, DHX9, CIAPIN1, RHOBTB3, NR1D2, LOC100507577, XYLT2, TSLIG2, WDR37, FAM199X, PLA2G4C, SHQ1, E2F8, EPHA4, PELI3, GLO1, B3GLCT,
PSMD5, HERC4, B3GALNT2, NAB1, POMGNT2, UNC119B, HSP90AB2P, NBN, NELFCD, NCKAP1, LZTFL1, TRA2A, ZNF426, NRBP1, UBN1, PSMA2, CNDP2, PTCD3, SGPL1, NFYB, KCTD2, LYPLA1, PTPN4, CFAP298, PSMA4,
EIF2S3, SNX10, RFESD, PTDSS1, NR1I3, SSH2, ANKRD36BP1, CCDC174, ADK, HSD17B10, GALNS, FER1L4, ENDOD1, ABAT, SH3BP5, ZNF836, TMOD1, UTP15, DPH3, WNT5B, LAMA3, LOC400590, FBXO30, LDLRAD3, AAR2,
ZNF584, WIPI2, TTC12, PHLPP2, LAS1L, MCM10, MYBL2, NASP, SLC9A8, NBPF1, MGAT1, TMEM97, RNASEH1-DT, PRRG4, CDK20, FANCF, SRPK1, COPS5, EPN3, CDK7, MTRFR, TMEM43, POFUT3, PDE8A, NEK7,
CYB5D1, ZW10, NEURL1, PACSIN3, ADCY10, CHRNA5, AMBRA1, RGMB, HNRNPH3, NPM1, WNT9A, MBTPS1, RASAL2-AS1, TOMM40L, FHAD1, SNORD98, DDIAS, NAXD, PROSER2-AS1, ASB14, SAMTOR, BRPF1, SEC61B, CHMP1A, PRKCD,
PPP1R26-AS1, RHBDL2, PGAP3, GNL3L, SLC29A3, ARMC1, ANKRD26, TTC1, GOLM1, HMGN4, PRSS54, PROM2, OSR2, TP53RK, ZDHHC23, NEK4, NAT10, ZNF844, SOX15, PRKAR2A, SLC25A26, KAT6A, RBL1, MCTS1, FGD3,
CCNE1, DCUN1D1, ABCF2, SLC25A14, TRIM52-AS1, CBY1, AHCY, STMP1, ALOXE3, TRMT6, WHAMMP3, MAP1LC3B2, GPR156, FAM20B, ATR, ERP44, ZNF845, BSX, OASL, LYPD3, RNASEL, KPNA4, RABEPK, SRP68, MOB4,
SLC71A3P, VAMP8, HBS1L, TMEM44-AS1, PEX11A, HSP90AB3P, USP10, ZNF600

Low expression (699):
CNST SEPSECS DCAKD MLX SREBF2 MRPL53 EEFSEC UBE2D2 AMHR2 TMEM219 LTAP1 ATP6V1G2 TAF10 MTA1 C1orf162 TET3 ZNF830 INO80B-WBP1 TMUB2 COA3 ATG4D ATXN7L3 B3GALT6 AARSD1 NAGLU
DEAF1 TOLLIP-DT MRPL23 ACLY PPP1R35 ACBD4 LINC01521 SNX27 BECN1 COX7C CCDC43 ATXN2L ATF7 NMT1 JUND CASC3 ZFYVE28 MSL1 EIF1 ZBED1 AP2A2 ZBTB42 ATG2B LOC100507437 DHX8
PACS2 PNPLA7 CD27 INO80B MUS81 GGT1 EIF3F FHIP1B NKIRAS2 TEX22 ZNF839 PSMC3IP INKA2 EMC10 KMT2E RSBN1 ATP5PB PRRT2 DCAF8 TMEM161B DNAI4 MBD5 ATP9B RAD51L3-RFFL VPS25
CDHR2 GUSB SLC5A2 SLC30A9 RPS23 GARIN5A R3HDM2 GPR35 D2HGDH WBP1 ST7L WDR20 MGC72080 CNP OCIAD1 ZNF764 NUP98 TBC1D10C CEP44 NAP1L4 RETREG3 GSTM4 TNFSF12-TNFSF13 MYLK3 ANP32A-IT1
TRPT1 TNFSF13 RPLP2 ULK3 UBTF SNAPIN PKN1 BORCS8-MEF2B RELCH PNPLA2 BORCS8 GAMT NDUFA7 SLC25A6 YY1 PARD6G-AS1 SPRED3 AHCYL1 TNFRSF13C SEC22B HERC2 GPATCH8 POGZ PSMC1 FCSK
PEX10 RUSF1 CCT6B THTPA RETREG1 C11orf58 DNAJC7 TMEM161B-DT PHRF1 NDUFB8 LYSMD3 ZMYM2 RFFL LSM4 EZH1 KCTD13 ODAD4 ZBTB11-AS1 SARS1 MARK3 KLC1 FRY MOB2 C20orf144 DENND4B
RAB5C GPAA1 CIAO2B BRF1 NDUFAF3 TUBG1 COG4 CCDC92 NCR3LG1 MEGF11 CCNK MZT2B DNAH10 PSRC1 LOC100652999 NSUN4 SLC25A11 TECPR2 CNTD1 LOC440600 THAP7-AS1 KCNQ1OT1 TYW1 KLF3-AS1 CPSF2
ZNF236 AGGF1 PDE6D STAT5B LOC100506518 CYP51A1-AS1 MRPL17 CCNH LOC100129924 SPIRE2 SMARCE1 PKN3 TMEM240 ZBED5 SLC33A2 GRK4 GNAT2 ORMDL2 TBCA NDUFB1 TRMT61A FBXW8 MAZ SCNN1D RBM15
TRIT1 ILK FAM120C EFTUD2 CELF3 LRRC37A3 HEXD PAPOLG LOC100289495 C2orf92 CCDC162P COG8 KLB PPP4R3A SMAD2 CLK2 TRAPPC5 ASB16 PPP2R5C CYP3A7 SIRT3 CLK3 POLR2L CINP RUNDC1
CTBP1-DT LOC100287049 RTKN2 ARFIP2 ADSS1 JMJD7 AANAT C1QTNF12 CSDE1 TOLLIP WDR25 XRCC3 USE1 TEDC1 WIPF2 DICER1-AS1 LOC100506870 AAAS RBPJ CCDC142 HMGCR ATP6V0A1 TMEM33 MYL6B HP1BP3
MIR4712 GPSM2 JMJD7-PLA2G4B HCFC1R1 TFB2M TECR DVL2 CLCC1 GCHFR LDHD LINC01816 SNRNP27 NDUFB7 PAN2 POU6F1 DBF4B PUDP KAT8 ASB16-AS1 CYP51A1 TXNRD2 EDEM3 ACSS1 SCART1 NAXE
PNPT1 PROZ PGLS LRRC24 PGD MOAP1 MTX1 TSSC4 TRIM66 NPPA LOC100506504 SLC4A9 IFITM10 CYB5R5 TAPT1 RNA28S5 LCORL STARD4-AS1 RPL27 LRIG2 TMEM129 HIPK1 NBR1 FDPS MINAR1
DHX15 PRR4 APBA1 PPP1R3F RUSC1-AS1 C18orf32 WDR47 CHID1 KRI1 FBXW4 TMEM225B RBM44 TIGD5 AKT1 THBS3 TMEM101 LDLR IRF7 SPAG8 SBF2-AS1 BAZ2A RPL27A PIN1 LOC644656 GALNT18
AMN TRMT2A SS18 ATP5MC2 CEPT1 OXLD1 ZSCAN30 PI4K2B DDX24 RHBDD2 SNAI3 ENSA MAN2C1 HARS2 NSMCE3 BCO2 CDIPTOSP ZMAT2 DCHS1 JADE1 PLA2G6 C8G LINC01431 BET1L BTBD2
MAP1S DIS3L2 ZCCHC4 ATF2 SRD5A1 ZBTB17 MIR658 AKIRIN2 KDM6B LOC100128908 SBF2 UBAP1L SLC67A1-AS LOC283693 TPGS2 ARAP1 HDAC4 ANAPC4 TYMP FSCN2 LAMTOR5 PHF19 RNPEPL1 RAPGEF4 BLOC1S1-RDH5
REX1BD CFDP1 CD160 KMT2E-AS1 NPIPB11 STPG3-AS1 MIR4721 ZNF513 BCL6B ATXN3 HSD17B4 BCKDK LOC100506804 SERF2-C15ORF63 LRCH4 CALM1 SNORA3A BLOC1S1 TXNL4A LOC100507250 HACL2 UBE2S IPO7 RIC8A SSPOP
RPRD1A DNHD1 SGSM2 SPATA24 ADAT3 UFSP2 HSD17B1 TBCK H2AC20 PMVK TRAPPC14 LMTK2 CCNP HIRIP3 CHRNA10 RRP8 ASH1L-AS1 SUMF2 HRAS YJU2B C15orf62 TRIP11 ATPSCKMT HPX SREBF1
TRIM72 NBR2 ARSA PCYOX1L GPR135 SNORA59A LIAS PDF NUDT1 LAG3 DYNC1H1 AP4M1 INO80E ACTG1 LOC344967 TMCC1-DT PDS5A PRR14 EIF3C ASPRV1 MAPK3 SND1 MSH5 NDUFS7 MBLAC2
ANTKMT ZNF397 HNRNPA3P1 UNC13B RWDD4 CLN3 GDF15 MIR639 RPS13 LAMTOR4 PEG10 TAF6 MIR4469 COPS6 HTRA2 SCD CFAP97 CHST12 LRRC75A GGT7 THAP7 ZNF385C LOC100508408 ABCA17P WARS2
ZBED3-AS1 DICER1 UBE2K SMYD3 DLL4 RAD51B LOC100506922 RASA1 WDR41 TRAK2 MSH5-SAPCD1 THEM6 C1orf122 TMEM41B CYP2D6 STRIP1 COASY MIR1227 TBL2 SRSF4 FBXO8 TRIR FKRP MARCHF6 IRF9
CRYGS NDUFS6 GPX4 GHDC KYAT1 BCAN PPFIBP2 LOC100505951 SERF2 LOC100130157 KLRG1 PEX14 LOC100506235 BACE1-AS KIF18B CPLANE2 DOC2A RMDN3 NUDT8 LINC03040 COX7A2 PIDD1 MRPL34 MTHFD2L METTL27
COG5 ACACA ZNF414 LOC100289098 AP4B1 PAPOLA GOLGA5 LOC100128288 KCNIP2 SORL1 ATP5F1A SNAPC3 SIVA1 LOC100130691 WDSUB1 WDR7 SLX1A MUC12 WDR83 CD320 NRAS FKBP11 ZC3H7A KRCC1 EXOC6
CDHR5 RAB30 SNORC MIR616 MOSPD2 SGSM3 CABP7 ZFYVE16 PARD6A MIR1282 LOC100288798 LINC00174 FBXL9P TNNC1 LRBA MIR3198-2 ACE PHACTR1 ZNF771 DHFR MED28 GATAD1 TRAPPC8 SNX1 NACAD
HNRNPA0 PIGM TAFAZZIN USP19 NHLRC4 TMEM106C AP4S1 AEBP1 PHYKPL PIF1 TKTL1 JTB PUM1 LOC646471 RHBDD3 CHST5 SLC17A5 LOC100131691 NRDE2 GRN DHCR7 KAT2A ANKRD9 SLC35B2 PPP1R10
ZBED11 IFI27L1 GDAP2 MBD6 ALOX12 RPL17-C18orf32 ATP2B1-AS1 BCAS2 CHMP2A MVB12A TMEM183A LONP1 KAZALD1 SETD3 LZTR1 SMARCC2 WDR3 SLC67A1 LOC730183 SNORD50B DMTF1 EP400P1 DNASE1L1 STAC3 TAOK2
ERG28 LAGE3P1 ZC3H6 RPS10P7 DUSP28 CELA2B GZF1 UNC79 DNAJC30 C1QTNF3 FADS2 NES LOC389831 RPL28 DNAJC12 RPL9 ZNF608 RDH11 PI4KA LOC100294362 JPH4 FBXL8 YWHAH-AS1 PPP6R2 SMDT1
PMF1 CES3 PPP3CA-DT CCS TMEM256 KANSL1 SCAMP3 PHLDB3 BPHL SMIM14 CAPN10 DIS3L MIR555 CD27-AS1 CIRBP RENBP ARAP1-AS2 KATNAL2 RCOR1 PMF1-BGLAP TPP1 LOC100131564 MAN1A2 PCBP1-AS1 TMEM160
UBXN1 LRRCC1 ANXA2R MYO1G SGPP2 NUDT4B KANSL1-AS1 KLHL13 MMS19 OST4 PABIR1 ZDHHC14 WDR83OS NUCB2 TNPO3 MIR4658 RFX5 FRYL GPSM3 DCAF4L1 BPTF MSTO1 ZCCHC9 NDUFA3
